Organism: Homo sapiens
Source: Harmonizome dataset DrugBank Drug Targets
Set type: drug
Association: protein-drug associations by manual literature curation
Measurement: association by literature curation

Genes (20):
GABRA1, GABRE, GABRG3, GABRD, GRIK2, GABRA4, GABRQ, GABRP, GABRG2, CHRNA7, GABRA6, GABRA5, GRIA2, GABRA3, GABRB2, GABRA2, GABRB3, CHRNA4, GABRB1, GABRG1

Gene list: Talbutal
Link: http://www.drugbank.ca/drugs/DB00306
